Organism: Rattus norvegicus
Source: Gene Ontology annotations
Aspect: biological process
Evidence codes: ISO sequence orthology

Genes annotated directly (2):
- Dna2 (DNA replication helicase/nuclease 2): involved in, ISO
- Slc25a16 (solute carrier family 25 member 16): involved in, ISO

Further genes annotated to more specific terms (2):
Slc25a17, Slc25a42

GO term: coenzyme A transport
The directed movement of coenzyme A into, out of or within a cell, or between cells, by means of some agent such as a transporter or pore. Coenzyme A, 3'-phosphoadenosine-(5')diphospho(4')pantatheine, is an acyl carrier in many acylation and acyl-transfer reactions in which the intermediate is a thiol ester.
Identifier: GO:0015880
Parent terms: is a organophosphate ester transport; is a nucleobase-containing compound transport; is a sulfur compound transport
Child terms with annotated genes: coenzyme A transmembrane transport (4)
